# Abnormal Neuron Morphology

Organism: Homo sapiens
Source: Harmonizome dataset DisGeNET Gene-Disease Associations
Set type: disease
Association: gene-disease associations curated from genetic association studies
Measurement: genetic association by data aggregation from genome-wide association and other genetic association studies

A structural anomaly of a neuron. (Human Phenotype Ontology, HP_0012757)

Genes (8):
SIL1, MTOR, SIK1, PRKAR1B, HSPA5, UNC80, ZNF335, SPAST

Link: https://www.disgenet.org/browser/0/1/0/C4022739
